Tfdp2 (transcription factor Dp 2)
Mus musculus, RegNetwork

Targets (30):
Cdk1, Top2a, Pcna, E2f3, Ccnd1, Ccne2, Cdk2, Myc, Cul1, Mybl2, Tlx3, Rbbp4, Rbl1, Skp2, Rbl2, Dmrtc2, Lin37, E2f5, E2f1, Dyrk1a, E2f4, Cdkn1a, Rb1, Tsc22d3, Smad4,
E2f2, Zfp275, Lin54, Ccne1, Lin9
